HOXB1 (homeobox B1)
Homo sapiens, ChEA3 tissue library, muscle

Content: genes co-expressed with the factor in samples of this tissue

Co-expressed genes (300):
ARTN, DOK4, IRX1, WNT2, WFIKKN1, NKX2-5, NPY5R, GATA5, EPHA8, C1QTNF4, IRX4, RP11-217O12.1, TRPC3, ID4, CREM, TAFA4, TSPAN15, BMP2, BRINP2, MCRIP2P1, FOXH1, TLE6, GJA3, LRRN4, PDK1,
CPS1, VCAM1, UNCX, LIX1, ISOC1, PTH2, TM7SF2, IRX2, RTN4RL1, BAMBI, SC5D, FAM231C, KLHL14, RADIL, PLPPR3, ZSCAN1, FAM201B, REEP6, USP11, IRX3, SORCS1, FAM222A, DIPK1B, GGT3P, BEX4,
CLCNKB, EPHB3, GPR148, PPP2R1A, PTH1R, SLC30A3, ODAM, NKX2-6, SMAD6, FAM131C, PCYT1B, FBN2, EXTL3, SPSB4, MIF, MSX2, ADGRG7, PNMA3, RP11-578F21.10, SPRR2F, FGF18, GAS2L1P1, AC008132.14, GAL3ST3, OR13C9,
ATP1A1, MYH6, AMT, PGAM1, WDR86, IL25, CDH3, DOC2GP, PFKP, PSAPL1, GGT2P, APBB1, SAMD10, CRLS1, BRAT1, MMP15, SREBF2, GATA4, RXRG, AKAP8L, CCDC60, CRACR2B, TSTD1, CLCNKA, KNDC1,
CLDN6, ZSCAN18, VSTM2L, MAGEF1, NAA40, SORCS3, DACT1, EZR, RHOT2, NANOGP2, USH1G, TGIF2, ADGRB2, LRRN3, TMEM235, HK1, MACROH2A2, ADRA2B, KCNN1, DMWD, LSR, DHRS13, LYZL4, BIK, FBH1,
H1-10, RPS27P25, LPAR2, PPP1R26, OBSL1, AC009133.22, NPFFR2, ANKRD63, MAGED2, COQ8B, HEY2, ARID3B, EGFEM1P, TMEM259, TRMU, NRTN, NEUROG1, TBX2, EPOR, TRAV8-3, LMNTD2, PRDM16, MDK, KCNJ5, PRKCZ,
HID1, CAMSAP3, SPINT2, LRFN1, IGKV2OR2-8, HCN4, MYCN, SNRPN, RP1-161N10.1, BMP7, SIRPAP1, B4GAT1, PLD3, KMT5C, SHROOM2, THA1P, RASSF7, HEPACAM, CDK16, TMEM92, SEPTIN12, PDK3, MAPK4, CENPVL1, RP11-141O19.1,
OR13C5, CRIP2, EMILIN2, PKP2, GCK, SAMD1, CENPVL3, OTUB1, RP11-544M22.13, F11R, COL22A1, ZNF467, TSEN54, CLDN19, DSP, PDE6B, PIGQ, BEX3, RALYL, HMGCLL1, VN1R48P, WNT11, AMH, NR2F6, PRDX2,
FGFR3, PDXP, RCOR2, EHMT2, ERBB2, GCHFR, LBH, ISYNA1, TMC6, CASKIN1, PTOV1, RND2, CCDC160, WDR6, RBPMS2, CYFIP2, ATP1B2, ZNRF3, RIMS3, JPH3, GPR27, FGF10, TMEFF1, LINGO1, KDM4B,
SALL2, ATP5F1B, EEF1A1P40, SLC25A39, FGF16, KLHDC9, HMGN3, SLIT1, AMHR2, RHBDD2, ZNRF4, DERL3, ARHGAP45, BNIP3, TMEM191B, RP11-561C5.4, TMEM41A, SMIM10L2A, CYTH2, ASTN1, MEIS2, MIR1915HG, EPB41L3, SLC26A11, NARF,
WDR18, MTCH1, PCDHB15, TPI1, ANKZF1, SOX12, DDR1, DLL3, PDCD6IPP1, RP11-554D14.2, TMEM200C, KRT8P48, QPRT, SCAP, DPP3P2, ARMH4, PPP1R13B, TMEM129, TMEM163, ABCG4, RRP7BP, ELFN1, CBARP, NINL, TNNT2,
SIX5, RSPH14, FXYD6, MARCKSL1, CACFD1, SDK2, TBX10, NUDT16L1, KRT8P7, COL18A1, GATA6, NIPSNAP1, MKRN1, NCKIPSD, RAP1GAP, CNTN5, APOE, NAT14, SYNGR3, KIF26B, USP5, LRRC41, CTPS2, ZNF775, C19orf67
